# TEAD1

Organism: Homo sapiens
Source: miEAA, NPInter mature

microRNAs (37):
- hsa-miR-130a-3p
- hsa-miR-137-3p
- hsa-miR-143-3p
- hsa-miR-154-3p
- hsa-miR-15a-3p
- hsa-miR-15b-3p
- hsa-miR-16-1-3p
- hsa-miR-195-3p
- hsa-miR-199a-3p
- hsa-miR-199b-3p
- hsa-miR-23a-3p
- hsa-miR-23b-3p
- hsa-miR-23c
- hsa-miR-25-3p
- hsa-miR-30a-3p
- hsa-miR-30d-3p
- hsa-miR-30e-3p
- hsa-miR-32-3p
- hsa-miR-330-3p
- hsa-miR-335-3p
- hsa-miR-337-3p
- hsa-miR-340-3p
- hsa-miR-363-3p
- hsa-miR-367-3p
- hsa-miR-410-3p
- hsa-miR-424-3p
- hsa-miR-4770
- hsa-miR-487a-3p
- hsa-miR-497-3p
- hsa-miR-520d-3p
- hsa-miR-524-3p
- hsa-miR-6088
- hsa-miR-618
- hsa-miR-6835-3p
- hsa-miR-6838-5p
- hsa-miR-92a-1-5p
- hsa-miR-92b-3p
